Set: plga
Species: Homo sapiens
Database: Harmonizome dataset GeneRIF Biological Term Annotations
Set type: biological term
Association: gene-biological term associations from literature-supported statements describing functions of genes
Measurement: association by literature curation

Genes (7):
- NFIB (nuclear factor I B)
- SERPINF1 (serpin family F member 1)
- STAT3 (signal transducer and activator of transcription 3)
- MYB (MYB proto-oncogene, transcription factor)
- CDH1 (cadherin 1)
- TGFB3 (transforming growth factor beta 3)
- SOX9 (SRY-box transcription factor 9)
